Organism: Mus musculus
Source: Mouse Genome Informatics, Mammalian Phenotype annotations of single-gene genotypes
Further genes annotated only to more specific terms: 3071

Genes whose perturbation gives this phenotype (92):
- Med1 (mediator complex subunit 1): Med1<tm1Rgr>/Med1<tm1Rgr> PMID:10882104
- Cyp26a1 (cytochrome P450, family 26, subfamily a, polypeptide 1): Cyp26a1<tm1.1Hmd>/Cyp26a1<tm1.1Hmd> PMID:17067568
- Yap1 (yes-associated protein 1): Yap1<tm1Smil>/Yap1<tm1Smil> PMID:16354681
- Gan (giant axonal neuropathy): Gan<tm1Jpj>/Gan<tm1Jpj> PMID:18680552
- Stmn1 (stathmin 1): Stmn1<tm1Wed>/Stmn1<tm1Wed> PMID:11839567
- Cln3 (CLN3 lysosomal/endosomal transmembrane protein, battenin): Cln3<tm1.1Mem>/Cln3<tm1.1Mem> PMID:12374761
- Gt(ROSA)26Sor (gene trap ROSA 26, Philippe Soriano): Gt(ROSA)26Sor<tm3.1(CAG-SORL1)Tew>/Gt(ROSA)26Sor<tm3.1(CAG-SORL1)Tew> PMID:24523320; Gt(ROSA)26Sor<tm3.1(CAG-SORL1)Tew>/Gt(ROSA)26Sor<+> PMID:24523320
- Vps54 (VPS54 GARP complex subunit): Vps54<wr>/Vps54<wr> PMID:3142758
- Ptch1 (patched 1): Ptch1<wig>/Ptch1<wig> PMID:21305688
- Hgsnat (heparan-alpha-glucosaminide N-acetyltransferase): Hgsnat<tm1a(EUCOMM)Wtsi>/Hgsnat<tm1a(EUCOMM)Wtsi> PMID:27491071
- Cnot9 (CCR4-NOT transcription complex, subunit 9): Cnot9<m1Tc>/Cnot9<m1Tc> PMID:22384391
- Scn1b (sodium channel, voltage-gated, type I, beta): Scn1b<tm1Isom>/Scn1b<tm1Isom> PMID:15102918
- Ptpn6 (protein tyrosine phosphatase, non-receptor type 6): Ptpn6<me>/Ptpn6<me> PMID:11745639
- Wnt3a (WNT family member 3A): Wnt3a<tm1Amc>/Wnt3a<tm1Amc> PMID:8299937
- Clcn3 (chloride channel, voltage-sensitive 3): Clcn3<tm1Lamb>/Clcn3<tm1Lamb> PMID:12470859; Clcn3<tm1Tjj>/Clcn3<tm1Tjj> PMID:11182090
- Slc12a6 (solute carrier family 12, member 6): Slc12a6<tm1.1Garo>/Slc12a6<tm1.1Garo> PMID:22423107
- Canx (calnexin): Canx<tm1Den>/Canx<tm1Den> PMID:12370287; Canx<tm1.1Den>/Canx<tm1.1Den> PMID:12370287
- Shh (sonic hedgehog signaling molecule): Shh<tm3(cre)Chg>/Shh<tm3(cre)Chg> PMID:20400693
- Tk2 (thymidine kinase 2, mitochondrial): Tk2<tm1Mihi>/Tk2<tm1Mihi> PMID:18467430
- Prnp (prion protein): Prnp<tm2Lnq>/Prnp<tm2Lnq> PMID:19709627; Prnp<em2.1(Prnp*D178N)Jwat>/Prnp<em2.1(Prnp*D178N)Jwat> PMID:39087478; Prnp<em3.1(Prnp*E200K)Jwat>/Prnp<em3.1(Prnp*E200K)Jwat> PMID:39087478
- Daglb (diacylglycerol lipase, beta): Daglb<Gt(OST195261)Lex>/Daglb<Gt(OST195261)Lex> PMID:21807615
- H13 (histocompatibility 13): H13<tm1b(KOMP)Wtsi>/H13<tm1b(KOMP)Wtsi>
- Slc5a3 (solute carrier family 5 (inositol transporters), member 3): Slc5a3<tm1Skc>/Slc5a3<tm1Skc> PMID:16174787
- Lama5 (laminin, alpha 5): Lama5<Gt1Jhm>/Lama5<Gt1Jhm> PMID:16365040
- Inpp5e (inositol polyphosphate-5-phosphatase E): Inpp5e<m1Tc>/Inpp5e<m1Tc> PMID:22384391
- Lbr (lamin B receptor): Lbr<ic-2J>/Lbr<ic-2J> PMID:12490533; Lbr<ic-3J>/Lbr<ic-3J> PMID:12490533
- Crebbp (CREB binding protein): Crebbp<tm1.1Ltz>/Crebbp<+> PMID:15452871
- Rbm12 (RNA binding motif protein 12): Rbm12<m1Tc>/Rbm12<m1Tc> PMID:22384391
- Aire (autoimmune regulator): Aire<tm1Mand>/Aire<+> PMID:22490868
- Megf8 (multiple EGF-like-domains 8): Megf8<m687Ddg>/Megf8<m687Ddg> PMID:20410128
- Mfsd8 (major facilitator superfamily domain containing 8): Mfsd8<tm1a(EUCOMM)Hmgu>/Mfsd8<tm1a(EUCOMM)Hmgu> PMID:24423645
- Sox2 (SRY (sex determining region Y)-box 2): Sox2<tm2Skn>/Sox2<tm3Skn> PMID:15240551
- Cacna1a (calcium channel, voltage-dependent, P/Q type, alpha 1A subunit): Cacna1a<tg-rol>/Cacna1a<tg>
- Nkx2-2 (NK2 homeobox 2): Nkx2-2<tm3Suss>/Nkx2-2<tm3Suss> PMID:21856296
- Sowahb (sosondowah ankyrin repeat domain family member B): Sowahb<m1Tc>/Sowahb<m1Tc> PMID:22384391
- Pla2g6 (phospholipase A2, group VI): Pla2g6<m1Sein>/Pla2g6<m1Sein> PMID:19893029
- Phox2b (paired-like homeobox 2b): Phox2b<tm1(Phox2a)Mist>/Phox2b<tm1(Phox2a)Mist> PMID:16319924
- Dab1 (disabled 1): Dab1<tm1.1Bwh>/Dab1<tm1.1Bwh> PMID:18029196
- Dlg2 (discs large MAGUK scaffold protein 2): Dlg2<tm1Dsb>/Dlg2<tm1Dsb> PMID:11312293
- Ednrb (endothelin receptor type B): Ednrb<s-15DttMb>/Ednrb<s-15DttMb> PMID:17901218; Ednrb<s-36Pub>/Ednrb<s-36Pub>
- Rab18 (RAB18, member RAS oncogene family): Rab18<Gt(EUCE0233a03)Hmgu>/Rab18<Gt(EUCE0233a03)Hmgu> PMID:24764192
- Scarb2 (scavenger receptor class B, member 2): Scarb2<tm1Psa>/Scarb2<tm1Psa> PMID:12620969; Scarb2<tm1Psa>/Scarb2<tm1Psa> PMID:25316793
- Pcsk6 (proprotein convertase subtilisin/kexin type 6): Pcsk6<tm1Rob>/Pcsk6<tm1Rob> PMID:10809672
- Hspg2 (perlecan (heparan sulfate proteoglycan 2)): Hspg2<tm1Ref>/Hspg2<tm1Ref> PMID:10579729
- E2f5 (E2F transcription factor 5): E2f5<tm1Dli>/E2f5<tm1Dli> PMID:9553039
- Erbb3 (erb-b2 receptor tyrosine kinase 3): Erbb3<m3329Ddg>/Erbb3<m3329Ddg> PMID:20410128
- Kcnj6 (potassium inwardly-rectifying channel, subfamily J, member 6): Kcnj6<wv>/Kcnj6<wv> PMID:7062116
- Ccdc85c (coiled-coil domain containing 85C): Ccdc85c<hhy>/Ccdc85c<hhy> PMID:15283996
- Dhtkd1 (dehydrogenase E1 and transketolase domain containing 1): Dhtkd1<tm1Zgwg>/Dhtkd1<tm1Zgwg> PMID:29661920
- Tmem67 (transmembrane protein 67): Tmem67<tm1Dgen>/Tmem67<tm1Dgen> PMID:23283079
- m574Ddg: m574Ddg/m574Ddg PMID:20410128
- Rapgef1 (Rap guanine nucleotide exchange factor (GEF) 1): Rapgef1<Gt(pGT1.8geo)5Pgr>/Rapgef1<Gt(pGT1.8geo)5Pgr> PMID:12466202
- Brca1 (breast cancer 1, early onset): Brca1<tm2.1Cxd>/Brca1<tm2.1Cxd> PMID:11431698
- Hoxa2 (homeobox A2): Hoxa2<tm1.2Fmr>/Hoxa2<tm1.2Fmr> PMID:11857791; Hoxa2<tm2Fmr>/Hoxa2<tm2Fmr> PMID:11857792; Hoxa2<tm2.1Fmr>/Hoxa2<tm2.1Fmr> PMID:11857792
- Mycbp2 (MYC binding protein 2, E3 ubiquitin protein ligase): Mycbp2<tm1.1Adia>/Mycbp2<tm1.1Adia> PMID:17901218
- Gars1 (glycyl-tRNA synthetase 1): Gars1<Nmf249>/Gars1<+> PMID:22144914
- Fig4 (FIG4 phosphoinositide 5-phosphatase): Fig4<plt1>/Fig4<plt1> PMID:22581779
- Cln6 (ceroid-lipofuscinosis, neuronal 6): Cln6<nclf>/Cln6<nclf> PMID:24423645
- Hprt1 (hypoxanthine phosphoribosyltransferase 1): Hprt1<tm5(Camk2a-BACE1)Geno>/Y PMID:25100603; Hprt1<tm5(Camk2a-BACE1)Geno>/Hprt1<tm5(Camk2a-BACE1)Geno> PMID:25100603
- Itgb1 (integrin beta 1 (fibronectin receptor beta)): Itgb1<tm2Son>/Itgb1<tm2Son> PMID:12620989
- Tnr (tenascin R): Tnr<tm1Msch>/Tnr<tm1Msch> PMID:10341229
- Atox1 (antioxidant 1 copper chaperone): Atox1<Gt(IRESBetageo)3Pgr>/Atox1<Gt(IRESBetageo)3Pgr> PMID:11391006
- Dhh (desert hedgehog): Dhh<tm1Amc>/Dhh<tm1Amc> PMID:10482238
- Otx1 (orthodenticle homeobox 1): Otx1<tm1Sia>/Otx1<tm1Sia> PMID:9077465
- Lepr (leptin receptor): Lepr<db>/Lepr<db> PMID:6991317
- Uhrf1 (ubiquitin-like, containing PHD and RING finger domains, 1): Uhrf1<tm1Hko>/Uhrf1<tm1Hko> PMID:17994007
- Htra2 (HtrA serine peptidase 2): Htra2<mnd2>/Htra2<mnd2> PMID:18288109
- Mcoln1 (mucolipin 1): Mcoln1<tm1Sasl>/Mcoln1<tm1Sasl> PMID:17924347
- Tlr4 (toll-like receptor 4): Tlr4<Lps-d>/Tlr4<Lps-d> PMID:17693552
- Nup133 (nucleoporin 133): Nup133<Gt(RRK090)Byg>/Nup133<Gt(RRK090)Byg> PMID:18539113
- Hoxb1 (homeobox B1): Hoxb1<tm3Mrc>/Hoxb1<tm3Mrc> PMID:10529420; Hoxb1<tm1(cre)Og>/Hoxb1<tm1(cre)Og> PMID:15861402
- Cd86 (CD86 antigen): Cd86<tm1Shr>/Cd86<tm1Shr> PMID:11535635
- pma (peroneal muscular atrophy): pma/pma PMID:14625412
- 2310039L15Rik (RIKEN cDNA 2310039L15 gene): 2310039L15Rik<Tg(Prnp-SNCA*A53T)23Mkle>/2310039L15Rik<+> PMID:12084935
- Gfra1 (glial cell line derived neurotrophic factor family receptor alpha 1): Gfra1<tm3Jmi>/Gfra1<tm3Jmi> PMID:15541311
- Sox10 (SRY (sex determining region Y)-box 10): Sox10<tm8.1Weg>/Sox10<tm8.1Weg> PMID:29361054
- cri (cribriform degeneration): cri/cri PMID:5031475
- Tmem184b (transmembrane protein 184b): Tmem184b<Gt(IST10294F4)Tigm>/Tmem184b<Gt(IST10294F4)Tigm> PMID:27122027
- Cnr1 (cannabinoid receptor 1): Cnr1<tm1.1Ltz>/Cnr1<tm1.1Ltz> PMID:21050275
- Lgi4 (leucine-rich repeat LGI family, member 4): Lgi4<clp>/Lgi4<clp> PMID:16341215
- Kcnt1 (potassium channel, subfamily T, member 1): Kcnt1<em8Frk>/Kcnt1<em8Frk> PMID:33113364
- Psap (prosaposin): Psap<tm2Suz>/Psap<tm2Suz> PMID:11371512; Psap<tm1Suz>/Psap<tm1Suz> PMID:9678511
- Vwa1 (von Willebrand factor A domain containing 1): Vwa1<tm1Jfba>/Vwa1<tm1Jfba> PMID:19279005
- Per2 (period circadian clock 2): Per2<tm1Drw>/Per2<tm1Drw> PMID:23193187
- cod (cerebellar outflow degeneration): cod/cod
- Gbx2 (gastrulation brain homeobox 2): Gbx2<tm1.1Mrt>/Gbx2<tm1.2Alj> PMID:12367504
- Dagla (diacylglycerol lipase, alpha): Dagla<tm1.1Kano>/Dagla<tm1.1Kano> PMID:20159446; Dagla<Gt(OST288027)Lex>/Dagla<Gt(OST288027)Lex> PMID:21807615
- Dst (dystonin): Dst<dt-alb>/Dst<dt-alb>; Dst<dt>/Dst<dt> PMID:4655279
- m3140Ddg: m3140Ddg/m3140Ddg PMID:20410128
- Gjb1 (gap junction protein, beta 1): Gjb1<tm1Kwi>/Gjb1<tm1Kwi> PMID:9700485; Gjb1<tm1Kwi>/Y PMID:9700485; Gjb1<tm1Kwi>/Gjb1<tm1Kwi> PMID:9169515; 2 more
- Cln8 (CLN8 transmembrane ER and ERGIC protein): Cln8<mnd>/Cln8<mnd> PMID:7683855; Cln8<mnd>/Cln8<mnd> PMID:1639406
- inad: inad/inad PMID:15859351

Phenotype: abnormal nervous system morphology
any structural anomaly of the extensive, intricate network of electochemical structures in the body that is comprised of the brain, spinal cord, nerves, ganglia and parts of the receptor organs that receive and interpret stimuli and transmit impulses to effector organs to control body functions
Identifier: MP:0003632
Parent terms: is a nervous system phenotype
Child terms with annotated genes: abnormal nervous system tract morphology (195); abnormal spinal cord morphology (290); abnormal brain morphology (1801); abnormal innervation (192); neurodegeneration (494); abnormal ependyma morphology (46); abnormal autonomic nervous system morphology (88); abnormal somatic nervous system morphology (1066); abnormal neuron morphology (1598); abnormal glial cell morphology (351); abnormal nervous system development (1352); abnormal meninges morphology (13); increased nervous system tumor incidence (47); encephalomeningocele (13); nervous system inclusion bodies (41); abnormal Reissner's fiber morphology (3); abnormal nervous system dopamine level (11); abnormal cerebrospinal fluid composition (1)
